Organism: Homo sapiens
Source: Probes & Drugs

Targets (7):
- FTL (ferritin light chain): biochemical pActivity 5.45
- HTT (huntingtin): biochemical pActivity 4.8
- LMNA (lamin A/C): biochemical pActivity 4.6
- MCOLN3 (mucolipin TRP cation channel 3): cellular pActivity 5.38
- NPSR1 (neuropeptide S receptor 1): biochemical pActivity 4.9
- RORC (RAR related orphan receptor C): biochemical pActivity 4.65
- TSHR (thyroid stimulating hormone receptor): biochemical pActivity 5.7

Compound: WAY-303863
